# PMC11462941-CAS-115-2947-s001.pdf-104-HMBOX1_HMBOX1

Organism: Homo sapiens
Source: Harmonizome dataset Rummagene Transcription Factor Associations 2026
Set type: transcription factor
Association: gene-transcription factor associations from automated text-mining of biomedical literature
Measurement: association by text-mining

Genes (49):
- AMER1 (APC membrane recruitment protein 1)
- ATG13 (autophagy related 13)
- CAMSAP1 (calmodulin regulated spectrin associated protein 1)
- CC2D1B (coiled-coil and C2 domain containing 1B)
- CLPB (ClpB family mitochondrial disaggregase)
- COX16 (cytochrome c oxidase assembly factor COX16)
- DCPH1 (damage control phosphatase 1)
- DCTPP1 (dCTP pyrophosphatase 1)
- DEMA1 (DPM1 ER membrane anchor 1)
- DKC1 (dyskerin pseudouridine synthase 1)
- EPS15L1 (epidermal growth factor receptor pathway substrate 15 like 1)
- FAM50A (family with sequence similarity 50 member A)
- FAU (FAU ubiquitin like and ribosomal protein S30 fusion)
- FILIP1L (filamin A interacting protein 1 like)
- GDE1 (glycerophosphodiester phosphodiesterase 1)
- HNRNPA1 (heterogeneous nuclear ribonucleoprotein A1)
- ISG20L2 (interferon stimulated exonuclease gene 20 like 2)
- KIF5C (kinesin family member 5C)
- LRFN1 (leucine rich repeat and fibronectin type III domain containing 1)
- MAPK14 (mitogen-activated protein kinase 14)
- MRPL38 (mitochondrial ribosomal protein L38)
- MSANTD4 (Myb/SANT DNA binding domain containing 4 with coiled-coils)
- MSL3 (MSL complex subunit 3)
- NEMF (nuclear export mediator factor)
- NOL3 (nucleolar protein 3)
- ORAI2 (ORAI calcium release-activated calcium modulator 2)
- OTX2 (orthodenticle homeobox 2)
- PCBP4 (poly(rC) binding protein 4)
- PIAS4 (protein inhibitor of activated STAT 4)
- PLCG1 (phospholipase C gamma 1)
- PNO1 (partner of NOB1 homolog)
- PRSS23 (serine protease 23)
- RGS9BP (regulator of G protein signaling 9 binding protein)
- RSPH1 (radial spoke head component 1)
- RTL5 (retrotransposon Gag like 5)
- SLC1A1 (solute carrier family 1 member 1)
- SLC25A17 (solute carrier family 25 member 17)
- SLC2A4RG (SLC2A4 regulator)
- SLC9B2 (solute carrier family 9 member B2)
- SMIM13 (small integral membrane protein 13)
- STEAP3 (STEAP3 metalloreductase)
- TAB3 (TGF-beta activated kinase 1 (MAP3K7) binding protein 3)
- TADA2B (transcriptional adaptor 2B)
- TARS1 (threonyl-tRNA synthetase 1)
- TRIM65 (tripartite motif containing 65)
- USP4 (ubiquitin specific peptidase 4)
- WNT7B (Wnt family member 7B)
- ZER1 (zyg-11 related cell cycle regulator)
- ZNF74 (zinc finger protein 74)

Study: PMC11462941
